GO term: regulation of positive chemotaxis to cAMP by DIF-1
Species: Dictyostelium discoideum
Database: Gene Ontology annotations
Description: Any process that modulates the rate, frequency, or extent of directed movement of a motile cell or organism up a concentration gradient of 3',5'-cAMP by the action of DIF-1. DIF-1 is a chlorinated alkylphenone.
Identifier: GO:0061120
Parent terms: is a regulation of positive chemotaxis to cAMP by chlorinated alkylphenone
Aspect: biological process
Evidence codes: IMP mutant phenotype

Genes annotated directly (1):
- pdeE (beta-lactamase domain-containing protein): involved in, IMP PMID:28619991
